Organism: Homo sapiens
Source: Harmonizome dataset HMDB Metabolites of Enzymes
Set type: metabolite
Association: protein-metabolite associations by manual literature curation
Measurement: association by literature curation

Genes (108):
DGKD, PCYT1A, KSR2, PLCG2, PLCH2, DAGLB, RASGRP1, CDC42BPA, PLCB1, CDS1, DGKA, PLCZ1, PRKCZ, DGKE, CHPT1, DGKG, VAV2, MYO9B, DGAT1, PLCB2, PNLIPRP3, SGMS1, PLPP1, PRKCA, PRKCG,
UNC13A, LIPF, SGMS2, MOGAT2, CEL, CDC42BPB, PLCB3, AWAT2, TRPC6, PLCH1, LIPG, PRKCI, GAL3ST1, ARAF, PLCG1, PLCB4, KSR1, ARHGEF28, PLCE1, PRKCD, PLPP3, TRPC3, SLC27A1, PRKCQ, DGAT2,
RASGRP4, DGKK, RASGRP2, RAF1, TRPC7, PRKCH, PLCD4, MOGAT1, BRAF, PNLIPRP2, TNS2, CDC42BPG, PNPLA3, PRKD3, PLEKHM3, PNLIP, DGKH, DGKQ, PGS1, PRKD1, UNC13B, PLEKHM1, VAV3, DGAT2L6, AWAT1,
PRKCB, ARHGEF2, MOGAT3, PNLIPRP1, DEF8, ROCK1, RASSF1, GMIP, AKAP13, DAGLA, LPL, STAC3, UNC13C, ARHGAP45, ROCK2, PRKD2, DGKB, LIPC, PNPLA4, CDS2, PRKCE, PNPLA2, CDIPT, PLCD3, ARHGAP29,
PLCD1, RAPGEF2, AGK, PLPP2, CIT, LIPE, PITPNM1, DGKI

Set: DG(20:3n9/0:0/22:5n3)
Link: http://www.hmdb.ca/metabolites/HMDB56249
